lipopolysaccharide immune receptor activity
Mus musculus, Gene Ontology annotations

Combining with a lipopolysaccharide and transmitting the signal across the cell membrane to initiate an innate immune response. Lipopolysaccharides (LPS) are major components of the outer membrane of Gram-negative bacteria, making them prime targets for recognition by the immune system.

Identifier: GO:0001875
Synonyms: LPS receptor activity
Parent terms: is a pattern recognition receptor activity
Aspect: molecular function
Evidence codes: IBA biological aspect of ancestor; IDA direct assay; IEA electronic annotation; IMP mutant phenotype; ISO sequence orthology; ISS sequence or structural similarity

Genes annotated directly (9):
- Cd14 (CD14 antigen): enables, IEA; ISO
- Cd180 (CD180 antigen): enables, IEA; ISO
- Ly96 (lymphocyte antigen 96): enables, ISS; IBA; IEA; ISO
- Ptafr (platelet-activating factor receptor): enables, IMP PMID:9013981
- Scarb1 (scavenger receptor class B, member 1): enables, IEA; ISO
- Tlr1 (toll-like receptor 1): contributes to, IEA; ISO
- Tlr2 (toll-like receptor 2): contributes to, ISO
- Tlr4 (toll-like receptor 4): enables, IDA (part of positive regulation of canonical NF-kappaB signal transduction) PMID:16260493; IDA (part of positive regulation of canonical NF-kappaB signal transduction) PMID:18261938; IDA PMID:28098138; ISS; 2 more
- Tlr6 (toll-like receptor 6): contributes to, IEA; ISO
